# Macrophage, Esophagus, Esophageal adenocarcinoma

Organism: Homo sapiens
Source: CellMarker 2.0
Tissue: Esophagus
Condition: Esophageal adenocarcinoma

Marker genes (1):
- CD163 (CD163 molecule): experiment (PMID 33290281)

Cell Ontology: CL:0000235
Papers: Immune determinants of Barrett's progression to esophageal adenocarcinoma. JCI insight 2020 (PMID 33290281)
